Gene list: Amino Acid Metabolic Process (GO:0006520)
Species: Homo sapiens
Database: Enrichr library GO Biological Process 2026
Set type: genes annotated to a Gene Ontology biological process
Resource: http://www.geneontology.org/

Genes (26):
- AADAT (aminoadipate aminotransferase)
- ACCS (1-aminocyclopropane-1-carboxylate synthase homolog (inactive))
- ACCSL (1-aminocyclopropane-1-carboxylate synthase homolog (inactive) like)
- BCKDK (branched chain keto acid dehydrogenase kinase)
- BPHL (biphenyl hydrolase like)
- CARNMT1 (carnosine N-methyltransferase 1)
- CTNS (cystinosin, lysosomal cystine transporter)
- DIO1 (iodothyronine deiodinase 1)
- ETFA (electron transfer flavoprotein subunit alpha)
- ETFB (electron transfer flavoprotein subunit beta)
- GCAT (glycine C-acetyltransferase)
- GGT1 (gamma-glutamyltransferase 1)
- GGT5 (gamma-glutamyltransferase 5)
- GLS2 (glutaminase 2)
- GSS (glutathione synthetase)
- IL4I1 (interleukin 4 induced 1)
- KYAT3 (kynurenine aminotransferase 3)
- PAH (phenylalanine hydroxylase)
- PCCA (propionyl-CoA carboxylase subunit alpha)
- PCCB (propionyl-CoA carboxylase subunit beta)
- PEPD (peptidase D)
- PM20D1 (peptidase M20 domain containing 1)
- PTS (6-pyruvoyltetrahydropterin synthase)
- QDPR (quinoid dihydropteridine reductase)
- SCLY (selenocysteine lyase)
- SLC16A2 (solute carrier family 16 member 2)
